Set: GOBP_CHONDROCYTE_DIFFERENTIATION_INVOLVED_IN_ENDOCHONDRAL_BONE_MORPHOGENESIS
Species: Mus musculus
Database: MSigDB 2026.2.Mm, GO biological process
Description: chondrocyte differentiation involved in endochondral bone morphogenesis
Exact source: GO:0003413

Members (17):
- Poc1a (POC1 centriolar protein A)
- Ext1 (exostosin glycosyltransferase 1)
- Serpinh1 (serine (or cysteine) peptidase inhibitor, clade H, member 1)
- Axin2 (axin 2)
- Sox9 (SRY (sex determining region Y)-box 9)
- Col27a1 (collagen, type XXVII, alpha 1)
- Atf2 (activating transcription factor 2)
- Ihh (Indian hedgehog)
- Matn1 (matrilin 1, cartilage matrix protein)
- Cst5 (cystatin D)
- Smpd3 (sphingomyelin phosphodiesterase 3, neutral)
- Nppc (natriuretic peptide type C)
- Trip11 (thyroid hormone receptor interactor 11)
- Scube2 (signal peptide, CUB domain, EGF-like 2)
- Rarg (retinoic acid receptor, gamma)
- Ctdspl2 (CTD small phosphatase like 2)
- Tgfbr2 (transforming growth factor, beta receptor II)
